regulation of calcium ion-dependent exocytosis (GO:0017158)
Drosophila melanogaster, FlyEnrichr library GO Biological Process 2018

Set type: genes annotated to a Gene Ontology biological process

Genes (10):
- Sytbeta (Synaptotagmin beta)
- Sytalpha (Synaptotagmin alpha)
- Syt4 (Synaptotagmin 4)
- Syt1 (Synaptotagmin 1)
- Syt14 (Synaptotagmin 14)
- btsz (bitesize)
- Rim (Rab3 interacting molecule)
- Syt7 (Synaptotagmin 7)
- Cadps (Calcium-dependent secretion activator)
- Fife (fife)
